Disorganized Photoreceptor Inner Segment MP:0008581
Mus musculus, Enrichr library MGI Mammalian Phenotype Level 4 2024

Set type: genes associated with a phenotype
Resource: http://www.informatics.jax.org/

Genes (10):
- Agpat3 (1-acylglycerol-3-phosphate O-acyltransferase 3)
- Arl6 (ADP-ribosylation factor-like 6)
- Bbs1 (Bardet-Biedl syndrome 1)
- Clcn2 (chloride channel, voltage-sensitive 2)
- Rho (rhodopsin)
- Oat (ornithine aminotransferase)
- Prph2 (peripherin 2)
- Rorb (RAR-related orphan receptor beta)
- Rp1 (retinitis pigmentosa 1 (human))
- Rs1 (retinoschisis (X-linked, juvenile) 1 (human))
